Organism: Homo sapiens
Source: miEAA, NPInter mature

microRNAs (1):
- hsa-miR-106a-3p

microRNA set: RP11-637O11.2
